Transcription factor: lsy-2 (Zinc finger protein lsy-2)
Species: Caenorhabditis elegans
Database: TFLink, small- and large-scale evidence

Targets (3005):
aagr-2 aak-2 aakb-2 aakg-1 aakg-4 aars-1 aars-2 aat-3 aat-7 aat-9 abce-1 abcf-1 abcf-2 abcf-3 abhd-11.2 abhd-12 abhd-3.1 abhd-5.2 abi-1 abl-1 abtm-1 abts-3 abu-13 acbp-6 acd-1
acdh-1 acdh-11 acdh-13 acdh-3 acdh-9 acin-1 acl-1 acl-2 acl-3 acl-6 aco-1 aco-2 acox-1.1 acox-3 acs-12 acs-13 acs-16 acs-17 acs-19 acs-2 acs-21 acs-4 acs-7 act-1 act-2
act-3 act-4 acy-1 acy-3 ada-2 adah-1 adal-1 adh-1 adk-1 adm-2 adm-4 adpr-1 adr-1 adt-2 aex-6 affl-2 afmd-1 agef-1 agl-1 ags-3 agt-2 aha-1 ahcy-1 ahsa-1 ain-1
aip-1 aipl-1 air-1 air-2 ajm-1 aka-1 akap-1 akap-17A akir-1 akt-2 aldo-1 alfa-1 alg-1 alg-2 alg-5 algn-10 algn-13 algn-14 algn-5 algn-6 algn-7 alh-1 alh-12 alh-6 alh-8
alh-9 allo-1 alx-1 aly-2 aly-3 ama-1 aman-2 amph-1 amt-4 amx-1 amx-3 anc-1 angl-1 ani-1 ani-3 anmt-3 ant-1.1 ant-1.2 apa-2 apb-1 apc-2 apg-1 apm-1 apm-3 app-1
aps-1 aps-2 aps-3 apt-9 aptf-1 aptf-2 apy-1 aqp-10 aqp-9 ard-1 arf-1 arf-5 arf-6 ari-1.1 ari-1.4 ari-2 arid-1 arl-8 arle-14 arp-1 arp-11 arrd-14 arrd-18 arrd-19 arrd-22
arrd-8 arv-1 arx-2 arx-3 arx-4 arx-5 arx-6 arx-7 asb-2 asd-1 asd-2 asg-1 asg-2 ash-2 asic-2 aspm-1 atad-3 atf-4 atf-6 atf-7 atfs-1 atg-16.1 atg-16.2 atg-18 atg-3
atg-9 atg9 atgp-1 athp-1 atl-1 atm-1 atn-1 atp-1 atp-2 atp-3 atp-4 atp-5 attf-2 attf-3 attf-5 attf-6 atx-2 ave-1 avr-14 baf-1 bag-1 bath-10 bath-25 bath-29 bath-34
bath-36 bath-38 bath-39 bath-40 bath-41 bath-42 bath-43 bbs-9 bca-1 bca-2 bcat-1 bcc-1 bckd-1A bcl-7 bcmo-2 bed-1 ben-1 bet-2 bgal-1 bir-1 bir-2 bli-4 bli-6 blmp-1 blos-4
bmk-1 bmy-1 bra-1 bra-2 brc-1 brd-1 bre-5 brp-1 btb-14 btbd-10 btf-1 bub-1 bub-3 bud-31 C51G7.1 C51G7.4 C51G7.5 cab-1 cacn-1 cah-4 cal-1 calf-1 calm-1 calu-1 calu-2
cap-1 cap-2 capg-1 capg-2 car-1 cars-1 cash-1 catp-1 cav-2 cbd-1 cbl-1 cblc-1 cbp-1 ccar-1 ccch-1 ccch-3 cccp-1 ccdc-47 ccf-1 ccm-3 ccnk-1 ccr-4 cct-1 cct-2 cct-3
cct-4 cct-5 cct-6 cct-7 cct-8 ccz-1 cdc-14 cdc-37 cdc-42 cdc-48.1 cdc-48.2 cdc-6 cdc-7 cdc-73 cdf-1 cdgs-1 cdk-1 cdk-11.1 cdk-11.2 cdk-12 cdk-2 cdk-5 cdk-7 cdk-8 cdk-9
cdka-1 cdkr-3 cdl-1 cdo-1 cdr-6 cdt-1 cdt-2 cebp-1 cebp-2 cec-10 cec-3 cec-5 ceclc-5 ced-5 ced-7 cee-1 ceh-100 ceh-13 ceh-2 ceh-20 ceh-22 ceh-38 ceh-39 ceh-43 ceh-45
ceh-6 ceh-8 ceh-88 ceh-92 ceh-93 cel-1 cep-1 cept-2 cest-10 cest-24 cest-25 cest-5.1 cey-1 cey-2 cey-4 cfim-1 cfim-2 cgh-1 chaf-1 chaf-2 chat-1 chc-1 chch-3 chd-1 chd-7
che-10 che-6 chil-24 chin-1 chk-1 chmp-7 chn-1 chp-1 chst-1 chup-1 cic-1 cids-1 cids-2 cima-1 cisd-3.1 cisd-3.2 cit-1.1 cit-1.2 cJTB-like cka-2 ckb-1 ckb-4 ckc-1 cki-2 ckk-1
cku-80 clec-104 clec-115 clec-126 clec-146 clec-149 clec-186 clec-196 clec-265 clec-53 clec-57 clec-72 clec-78 clec-87 clh-5 clic-1 clip-1 clp-2 clp-4 clp-9 clpp-1 cls-2 cls-3 clsp-1 clu-1
cmk-1 cmt-1 cnb-1 cnep-1 cnk-1 cnnm-2 cnp-3 cnt-1 cnx-1 coa-3 coa-4 coa-5 coa-7 coel-1 cogc-2 cogc-4 cogc-6 cogc-8 coh-1 coh-3 coh-4 col-111 col-117 col-147 col-157
col-185 col-2 col-38 col-55 col-62 col-63 col-71 col-72 col-8 col-93 com-1 comt-3 copa-1 copb-2 copd-1 cope-1 copg-1 copz-1 coq-3 coq-5 cor-1 cox-10 cox-14 cox-16 cox-4
cox-5A cox-5B cox-6A cox-6B cox-6C cox-7C cpd-1 cpf-1 cpf-2 cpg-1 cpg-8 cpg-9 cpi-1 cpi-2 cpn-3 cpna-3 cpna-5 cpr-3 cpr-4 cpsf-1 cpsf-2 cpsf-4 cpt-2 cpz-2 cra-1
crh-1 crh-2 cri-3 crld-1 crml-1 crn-1 crn-7 crt-1 crtc-1 csb-1 csc-1 csn-1 csn-5 csr-1 ctf-4 ctf-8 ctg-1 ctns-1 ctr-9 cts-1 ctsa-1.1 cua-1 cuc-1 cul-1 cul-2
cul-3 cul-4 cup-14 cup-15 cup-16 cup-2 cup-5 cus-2 cutl-1 cutl-23 cwc-15 cyb-1 cyb-2.1 cyb-3 cyc-1 cyc-2.1 cye-1 cyk-3 cyk-4 cyk-7 cyl-1 cyld-1 cyn-1 cyn-10 cyn-11
cyn-12 cyn-15 cyn-16 cyn-3 cyn-4 cyn-5 cyn-7 cyn-8 cyp-13A2 cyp-13A5 cyp-13A8 cyp-25A4 cyp-29A4 cyp-31A3 cyp-33A1 cyp-33C4 cyp-33C5 cyp-33C6 cyp-33C7 cyp-33C8 cyp-33C9 cysl-3 cytb-5.1 cyy-1 czw-1
daao-1 dab-1 dad-1 daf-1 daf-10 daf-14 daf-15 daf-16 daf-18 daf-19 daf-22 daf-3 daf-31 daf-41 dagl-2 dao-4 dao-5 dars-1 daz-1 dbt-1 dcaf-1 dcap-1 dcap-2 dcn-1 dcp-66
dcr-1 dcs-1 ddb-1 ddo-2 ddp-1 ddx-15 ddx-17 ddx-19 ddx-23 del-10 denn-4 dgat-2 dgtr-1 dhc-1 dhfr-1 dhhc-1 dhhc-10 dhhc-14 dhhc-4 dhhc-7 dhhc-9 dhod-1 dhp-2 dhrs-4 dhs-1
dhs-11 dhs-13 dhs-2 dhs-21 dhs-25 dhs-3 dhs-6 dhs-8 did-2 dif-1 dim-1 din-1 dip-2 dis-3 disl-2 dlat-2 dlc-1 dld-1 dli-1 dlk-1 dlst-1 dna-2 dnc-1 dnc-2 dnc-3
dnc-4 dnj-1 dnj-10 dnj-11 dnj-12 dnj-13 dnj-14 dnj-16 dnj-19 dnj-20 dnj-22 dnj-23 dnj-25 dnj-28 dnj-29 dnj-7 dnj-9 dnpp-1 dnsn-1 dod-21 dog-1 dohh-1 dot-1.1 dpf-3 dpff-1
dph-2 dpl-1 dpm-3 dpy-10 dpy-14 dpy-17 dpy-20 dpy-22 dpy-23 dpy-26 dpy-27 dpy-30 dpyd-1 drap-1 drd-1 dre-1 drh-1 drn-1 drp-1 drr-2 dsb-2 dscc-1 dsh-1 dsh-2 duo-1
duo-3 dus-2 dut-1 duxl-1 dvc-1 dxbp-1 dyb-1 dyc-1 dyf-1 dyf-2 dyf-3 dyn-1 dys-1 eaf-1 ears-2 eas-1 eat-16 eat-6 ech-2 ech-4 ech-5 ech-6 ect-2 edc-4 edg-1
eea-1 eef-1A.1 eef-1B.1 eef-1B.2 eef-1G eef-2 eel-1 efhd-1 efl-1 efr-3 eftu-2 egg-1 egg-5 egl-21 egl-30 egl-4 egl-44 egl-45 egl-5 egli-1 ego-2 egrh-2 ehs-1 eif-1 eif-1.A
eif-2A eif-2Bbeta eif-2Bdelta eif-2Bepsilon eif-2beta eif-2Bgamma eif-2D eif-2gamma eif-3.B eif-3.C eif-3.D eif-3.E eif-3.G eif-3.H eif-3.I eif-3.J eif-6 ekl-1 ekl-4 ekl-5 ekl-6 elb-1 elks-1 elo-1 elo-9
elpc-1 elpc-2 elpc-4 elt-1 elt-2 emb-1 emb-27 emb-4 emb-5 emc-2 emc-6 emr-1 emre-1 enpl-1 enri-1 ent-1 ent-2 ent-6 enu-3.1 enu-3.2 eor-1 eor-2 epc-1 epg-2 epg-4
epg-5 epg-6 epg-7 epg-8 epi-1 epn-1 ept-1 era-1 erd-2.2 erfa-1 erfa-3 ergi-3 erh-1 eri-12 eri-3 eri-5 eri-6 eri-6/7 eri-7 erm-1 ero-1 erp-44.1 ess-2 etr-1 ets-6
evl-14 evl-18 exc-5 exo-1 exoc-7 exoc-8 exos-2 exos-3 exos-4.1 exos-7 exos-8 exos-9 eya-1 F45E12.5 faah-4 fahd-1 fan-1 far-1 far-2 farl-11 fars-1 fars-3 fat-3 fau-1 fbp-1
fbxa-10 fbxa-11 fbxa-114 fbxa-128 fbxa-13 fbxa-134 fbxa-137 fbxa-141 fbxa-145 fbxa-150 fbxa-152 fbxa-153 fbxa-167 fbxa-190 fbxa-211 fbxa-222 fbxa-24 fbxa-3 fbxa-37 fbxa-4 fbxa-63 fbxa-64 fbxa-65 fbxa-66 fbxa-67
fbxa-76 fbxa-77 fbxa-79 fbxa-90 fbxb-58 fbxb-72 fbxb-85 fbxb-88 fbxc-19 fbxc-23 fbxc-29 fbxc-33 fbxc-44 fbxc-54 fbxl-1 fcd-2 fce-2 fcho-1 fem-1 fem-2 fem-3 fib-1 fic-1 figl-1 fipp-1
fipr-17 fipr-21 fitm-2 fkb-1 fkb-2 fkb-5 fkb-6 fkb-7 FKBP-2 fkh-7 fkh-9 flap-1 flcn-1 fld-1 flp-23 fmo-5 fncm-1 fnta-1 fog-1 folt-1 frg-1 frm-10 frpr-14 ftt-2 fubl-1
fubl-2 fubl-3 fum-1 fust-1 fzo-1 fzy-1 gad-1 gap-1 gap-3 gars-1 gas-1 gasr-8 gba-2 gbas-1 gbb-2 gbh-2 gcc-1 gck-1 gck-2 gcl-1 gcn-1 gcn-2 gcna-1 gcy-11 gcy-28
gcy-33 gdh-1 gei-14 gei-6 gei-8 gen-1 gex-2 gex-3 gfi-2 gfi-3 gfl-1 gfm-1 ggtb-1 ghi-1 gid-8 git-1 gkow-1 glb-1 glb-22 glb-32 gld-1 gld-2 gld-3 gldc-1 glit-1
gln-3 glo-4 glp-4 glr-6 glrx-10 GluClX gly-12 gly-13 gly-5 gly-7 gly-8 gly-9 gmeb-1 gmn-1 gmps-1 gna-1 gob-1 golg-2 gon-14 gon-4 gop-1 got-2.2 gpa-1 gpa-7 gpa-9
gpap-1 gpb-1 gpb-2 gpc-1 gpc-2 gpcp-1 gpr-1 gpr-2 gpx-2 gpx-4 gpx-5 gras-1 grk-1 grk-2 grld-1 grp-1 grsp-2 grsp-3 gskl-2 gsp-2 gsr-1 gss-1 gst-12 gst-20 gst-27
gst-30 gst-33 gst-38 gst-42 gst-43 gst-5 gstk-1 gstk-2 gsy-1 gtbp-1 gtf-2E2 gtf-2H3 gtsf-1 gut-2 hach-1 haf-2 haf-3 haf-6 haf-7 ham-3 hars-1 hasp-1 hat-1 hcf-1 hcp-1
hcp-2 hcp-3 hcp-4 hcp-6 hda-1 hda-11 hda-6 hecd-1 hel-1 heri-1 hex-3 hgap-1 hgap-2 hgo-1 hgrs-1 hid-1 hif-1 hil-1 hil-2 hil-3 hil-7 him-1 him-10 him-17 him-19
hinf-1 hint-3 hip-1 hir-1 hira-1 his-1 his-2 his-24 his-3 his-35 his-4 his-41 his-48 his-72 his-74 hlh-1 hlh-11 hlh-30 hmg-1.1 hmg-1.2 hmg-11 hmg-12 hmg-20 hmg-3 hmg-4
hmg-6 hmgr-1 hmgs-1 hmit-1.1 hmp-1 hop-1 hphd-1 hpo-10 hpo-11 hpo-12 hpo-15 hpo-18 hpo-29 hpo-34 hpo-35 hpo-40 hpo-8 hpo-9 hpr-17 hpr-9 hrde-4 hrg-1 hrpa-1 hrpf-1 hrpf-2
hrpk-1 hrpr-1 hrpu-1 hrpu-2 hsp-1 hsp-110 hsp-12.6 hsp-16.2 hsp-16.41 hsp-3 hsp-4 hsp-6 hsp-60 hsp-70 hsp-90 hsr-9 hst-1 hst-2 hst-6 htz-1 hut-1 hxk-1 hxk-2 hxk-3 hyl-2
hyls-1 iars-1 icd-1 icd-2 icl-1 icln-1 icmt-1 icp-1 ida-1 idh-2 idha-1 idhb-1 idhg-1 idhg-2 ifbp-1 ifd-1 ife-2 ife-3 ife-4 ifet-1 iff-1 iff-2 iffb-1 ifg-1 ift-43
ift-81 ify-1 ikb-1 ikke-1 ile-1 ile-2 ilkp-1 ilys-4 ima-1 ima-2 ima-3 imb-1 imb-2 imb-3 immp-1 immt-1 imp-1 imp-2 imp-3 impt-1 inf-1 ins-27 ins-39 ints-1 ints-11
ints-2 ints-3 ints-4 ints-5 ints-6 ints-8 ints-9 inx-12 inx-13 inx-22 inx-7 ipgm-1 ipla-2 ipla-6 ipla-7 ippk-1 ire-1 irx-1 iscu-1 islo-1 isp-1 isw-1 isy-1 itsn-1 ivd-1
ivns-1 ivph-3 jhdm-1 jkk-1 jmjc-1 jmjd-1.2 jmjd-4 jnk-1 jtr-1 jun-1 kars-1 kbp-1 kbp-3 kbp-4 kbp-5 kcc-2 kel-1 kel-3 kin-1 kin-10 kin-20 kin-29 kin-3 klc-1 kle-2
klf-1 klf-3 klp-11 klp-15 klp-16 klp-18 klp-19 klp-20 klp-7 knl-1 knl-2 knl-3 krr-1 ksr-2 kup-1 kvs-3 kynu-1 lact-9 lam-1 larp-1 larp-5 lars-1 lbp-3 lbp-4 lbp-9
lcmt-1 ldh-1 ldp-1 lea-1 lec-1 lec-12 lec-4 lec-5 lec-6 lect-2 lem-2 lem-3 lem-4 lep-2 let-383 let-391 let-49 let-504 let-607 let-630 let-70 let-711 let-716 let-721 let-754
let-858 let-92 lev-9 lex-1 lfi-1 lgc-25 lgc-34 lgc-52 lgg-1 lgg-2 lgg-3 lid-1 lido-13 lido-7 lig-1 lig-4 lim-8 lim-9 lin-11 lin-13 lin-14 lin-15B lin-17 lin-22 lin-23
lin-25 lin-28 lin-35 lin-36 lin-38 lin-39 lin-40 lin-42 lin-45 lin-46 lin-49 lin-5 lin-53 lin-54 lin-56 lin-59 lin-61 lin-66 lin-7 lin-9 lipl-5 lir-3 lis-1 lit-1 lmd-2
lmd-3 lmn-1 lmp-1 lmtr-3 lnp-1 lntl-1 lonp-1 lpd-2 lpd-3 lpd-5 lpd-6 lpd-7 lpd-9 lrk-1 lron-10 lron-3 lron-8 lsd-1 lsl-1 lsm-1 lsm-4 lsm-5 lsm-6 lsm-7 lst-4
lst-5 lst-6 lsy-12 lsy-13 lsy-2 ltah-1.1 ltah-1.2 ltd-1 lys-4 maa-1 mab-20 mab-3 mab-5 mab-9 maco-1 madf-10 madf-11 madf-2 madf-8 madf-9 maea-1 mafr-1 mag-1 mage-1 mai-2
mak-2 malt-1 mam-2 manf-1 mans-1 mans-3 mans-4 maph-1.1 maph-1.3 maph-9 marb-1 marc-4 marc-6 mars-1 mask-1 mat-1 math-33 mau-2 max-2 mbd-2 mbf-1 mbk-1 mbk-2 mboa-2 mboa-7
mbtr-1 mca-2 mca-3 mccc-1 mcd-1 mce-1 mcm-10 mcm-2 mcm-3 mcm-4 mcm-5 mcm-6 mcm-7 mcrs-1 mcu-1 mdf-1 mdf-2 mdh-2 mdl-1 mdt-1.2 mdt-18 mdt-19 mdt-22 mdt-26 mdt-6
mdt-8 mec-12 mec-6 mef-2 mei-1 mek-5 mekk-3 mel-26 mel-28 mel-32 mel-46 memb-1 memb-2 memi-1 mep-1 mes-2 mes-4 mes-6 mesp-1 met-1 metl-1 metl-17 metl-2 metl-6 metl-9
metr-1 mett-10 mev-1 mex-1 mex-3 mex-5 mfap-1 mff-2 mib-1 mics-1 micu-1 mif-1 mif-3 mif-4 mig-21 mig-22 mig-38 mig-5 mina-1 miro-1 mis-12 misc-1 mix-1 miz-1 mlc-5
mlcd-1 mlk-1 mlt-7 mma-1 mmab-1 mmcm-1 mnat-1 mnk moa-2 moag-4 mob-3 mob-4 moe-3 mog-1 mog-3 mog-4 mog-5 mogs-1 mom-1 mom-4 morc-1 mpc-1 mpdu-1 mpk-2 mppa-1
mppb-1 mpst-1 mpz-3 mpz-5 mrck-1 mre-11 mrg-1 mrp-2 mrp-5 mrpl-1 mrpl-11 mrpl-12 mrpl-15 mrpl-16 mrpl-17 mrpl-18 mrpl-19 mrpl-2 mrpl-20 mrpl-23 mrpl-28 mrpl-32 mrpl-34 mrpl-35 mrpl-36
mrpl-37 mrpl-38 mrpl-39 mrpl-40 mrpl-44 mrpl-45 mrpl-47 mrpl-49 mrpl-55 mrpl-9 mrps-10 mrps-12 mrps-15 mrps-16 mrps-17 mrps-18A mrps-18B mrps-18C mrps-21 mrps-23 mrps-24 mrps-25 mrps-28 mrps-31 mrps-34
mrps-35 mrps-6 mrps-7 mrps-9 mrrf-1 mrs-2 mrt-2 msh-5 msra-1 mtch-1 mtcu-2 mtm-3 mtm-5 mtm-6 mtm-9 mtr-4 mtrr-1 mtss-1 mtx-1 mup-2 mup-4 mus-101 mut-15 mut-16 mut-7
mvb-12 myo-1 myrf-1 mys-1 mzt-1 nac-1 nac-3 nap-1 nape-1 nape-2 nars-1 nas-10 nas-29 nasp-1 nasp-2 natb-1 natc-1 nath-10 nbet-1 ncap-1 ncbp-1 ncbp-2 nceh-1 ncs-2 ncs-3
ncs-5 ncx-6 ndc-80 ndk-1 nduf-2.2 nduf-6 nduf-9 ndx-6 ned-8 nefr-1 nep-18 nep-25 nep-26 nfi-1 nfx-1 nfya-1 nfyc-1 nhl-2 nhl-3 nhr-1 nhr-10 nhr-104 nhr-105 nhr-112 nhr-117
nhr-119 nhr-12 nhr-121 nhr-131 nhr-132 nhr-133 nhr-134 nhr-135 nhr-142 nhr-15 nhr-152 nhr-154 nhr-156 nhr-178 nhr-181 nhr-182 nhr-184 nhr-190 nhr-202 nhr-203 nhr-21 nhr-228 nhr-23 nhr-232 nhr-25
nhr-252 nhr-254 nhr-255 nhr-256 nhr-291 nhr-31 nhr-32 nhr-34 nhr-35 nhr-40 nhr-47 nhr-48 nhr-49 nhr-50 nhr-56 nhr-57 nhr-58 nhr-59 nhr-64 nhr-65 nhr-66 nhr-68 nhr-69 nhr-78 nhr-80
nhr-84 nhr-85 nhr-86 nhr-87 nhr-90 nhr-94 nhr-95 nhr-99 nhx-5 nifk-1 nipa-1 nipi-3 nit-1 nkb-1 nkb-3 nkcc-1 nlp-16 nlp-31 nlp-34 nlp-4 nlt-1 nmad-1 nmat-2 nmt-1 nmtn-1
nob-1 nog-1 nol-10 nol-14 nol-16 nol-56 nol-58 nol-6 nola-3 nono-1 nop-1 nos-3 npp-1 npp-10 npp-12 npp-13 npp-14 npp-15 npp-16 npp-18 npp-19 npp-2 npp-20 npp-21 npp-22
npp-23 npp-24 npp-25 npp-3 npp-5 npp-6 npp-7 npp-8 npp-9 npr-23 npr-4 nprt-1 nra-2 nra-4 nrd-1 nrde-2 nrde-4 nrx-1 nsf-1 nspc-17 nspe-8 nspf-1 nst-1 nstp-10 nstp-8
nsun-1 nsun-5 ntl-11 ntl-2.1 ntl-4 nuaf-1 nubp-1 nucb-1 nud-1 num-1 nuo-1 nuo-2 nuo-3 nuo-6 nurf-1 nxf-1 nxf-2 nxt-1 nyn-2 oac-54 oaz-1 obr-4 ocrl-1 oga-1 ogt-1
oig-5 oma-1 oma-2 ooc-3 ooc-5 orc-1 orc-3 orc-4 orc-5 osgl-1 osta-3 ostb-1 ostd-1 ostf-4 otub-1 otub-2 oxy-5 paa-1 pab-1 pab-2 pabp-2 paf-2 pafo-1 pah-1 pak-2
pal-1 pals-22 pals-27 pals-31 pan-1 panl-3 pap-1 paqr-1 paqr-2 par-2 par-3 par-5 pars-2 pas-2 pas-3 pas-4 pas-5 pas-6 pas-7 pash-1 pat-10 pat-3 pat-4 pat-6 patr-1
pax-3 pbrm-1 pbs-1 pbs-2 pbs-3 pbs-4 pbs-6 pbs-7 pcaf-1 pcca-1 pcf-11 pch-2 pck-1 pck-2 pcm-1 pcmd-1 pcn-1 pcp-1 pcrg-1 pde-12 pde-2 pde-4 pdhb-1 pdhk-2 pdi-1
pdi-2 pdi-3 pdi-6 pdl-1 pdp-1 pdr-1 pdzd-8 peb-1 pek-1 pelo-1 pen-2 perm-1 perm-3 pes-5 pes-9 pezo-1 pfd-1 pfd-3 pfd-4 pfd-5 pfd-6 pfkb-1.1 pfkb-1.2 pfn-3 pfs-2
pgam-5 pges-2 pghm-1 pgk-1 pgl-2 pgp-14 pgph-3 phb-1 phb-2 phf-10 phf-14 phf-34 phip-1 phm-2 pho-11 pid-1 pid-3 pid-5 pie-1 pif-1 pifk-1B pig-1 piga-1 pigb-1 pigl-1
pigm-1 pign-1 pigx-1 piit-1 pik-1 piki-1 pinn-1 pir-1 pisy-1 pix-1 pkc-3 pkd-2 pkg-2 plc-4 pld-1 plin-1 plk-1 plp-1 plp-2 plpp-1.3 plrg-1 pmk-2 pmp-2 pmp-3 pms-2
pmt-1 pmt-2 pnk-1 pnn-1 pod-2 pola-1 pole-1 pole-4 polh-1 polk-1 polq-1 pop-1 popl-7 pot-1 ppfr-1 ppfr-2 ppfr-4 ppgn-1 pph-4.1 pph-4.2 pph-5 ppk-2 ppk-3 ppm-1.A ppm-1.D
ppm-1.G ppm-1.H ppm-2 pptr-2 ppw-2 pqbp-1.1 pqn-20 pqn-21 pqn-24 pqn-27 pqn-39 pqn-41 pqn-42 pqn-48 pqn-51 pqn-53 pqn-59 pqn-68 pqn-70 pqn-71 pqn-80 pqn-87 praf-3 prcc-1 prg-1
pri-1 pri-2 prmt-1 prmt-9 pro-1 prom-1 prp-17 prp-19 prp-21 prp-31 prp-4 prp-6 prp-8 prpf-4 prx-11 prx-19 pry-1 psf-1 psf-2 psf-3 ptl-1 ptp-2 ptp-3 ptr-13 ptr-21
ptr-22 ptr-24 ptr-6 ptrn-1 pud-3 puf-12 puf-9 pus-1 pvf-1 pxf-1 pyc-1 pygl-1 pyk-2 pyp-1 pyr-1 qars-1 rab-1 rab-11.1 rab-14 rab-18 rab-3 rab-39 rab-5 rab-7 rab-8
rabn-5 rabx-5 rack-1 rad-23 rad-50 rad-51 rad-54.L rad-54.L2 rad-8 rae-1 ragc-1 ral-1 ran-1 ran-3 ran-4 ran-5 ras-2 rbbp-5 rbc-1 rbc-2 rbd-1 rbf-1 rbg-1 rbg-2 rbg-3
rbm-12 rbm-25 rbm-26 rbm-28 rbm-3.1 rbm-3.2 rbm-39 rbm-42 rbm-5 rbm-7 rbmx-2 rbpl-1 rbr-2 rbx-1 rbx-2 rcor-1 rcq-5 rde-1 rde-10 rde-12 rde-2 rde-3 rde-4 rde-8 rec-1
rec-8 ref-2 reps-1 rer-1 rfc-1 rfc-2 rfc-4 rfl-1 rfp-1 rft-2 rga-1 rga-2 rga-3 rga-4 rga-8 rgef-1 rgr-1 rgs-1 rgs-4 rgs-5 rha-1 rha-2 rheb-1 rhy-1 rib-2
ribo-1 ric-3 ric-7 rict-1 rig-6 ril-1 ril-2 rilp-1 rin-1 riok-1 riok-2 rme-1 rme-4 rme-6 rme-8 rmh-2 rnf-1 rnf-121 rnh-1.3 rnh-2 rnp-2 rnp-5 rnp-6 rnp-8 rnr-1
rnr-2 rnt-1 rocf-1 rod-1 rog-1 rol-3 rom-4 rom-5 romo-1 rop-1 row-1 rpa-1 rpa-2 rpac-19 rpap-2 rpb-10 rpb-11 rpb-12 rpb-3 rpb-4 rpb-5 rpb-6 rpb-7 rpb-8 rpc-1
rpi-2 rpia-1 rpl-10a rpl-10L rpl-11.1 rpl-11.2 rpl-12 rpl-13 rpl-14 rpl-15 rpl-17 rpl-18 rpl-18A rpl-19 rpl-21 rpl-22 rpl-23 rpl-23A.2 rpl-24 rpl-26 rpl-28 rpl-29 rpl-3 rpl-30 rpl-31
rpl-32 rpl-34 rpl-35 rpl-35A rpl-36 rpl-36A rpl-37.2 rpl-37A rpl-38 rpl-39 rpl-4 rpl-41.2 rpl-42 rpl-5 rpl-6 rpl-7 rpl-7A rpl-8 rpl-9 rplp-0 rplp-2.2 rpn-1 rpn-11 rpn-12 rpn-13
rpn-2 rpn-3 rpn-5 rpn-6.1 rpn-7 rpn-8 rpn-9 rpoa-1 rpoa-2 rps-10 rps-11 rps-12 rps-13 rps-14 rps-15 rps-15A rps-17 rps-18 rps-19 rps-2 rps-20 rps-21 rps-23 rps-24 rps-25
rps-26 rps-27 rps-27A rps-28 rps-29 rps-3 rps-3A rps-4 rps-5 rps-6 rps-7 rps-8 rps-9 rpsa-1 rpt-1 rpt-2 rpt-3 rpt-4 rpt-5 rpt-6 rpy-1 rrf-3 rrp-1 rrsr-1 rsa-1
rsa-2 rsd-2 rsd-3 rskd-1 rskn-1 rskn-2 rsl-24D1 rsp-1 rsp-2 rsp-3 rsp-5 rsp-6 rsp-7 rsp-8 rsr-1 rsr-2 rsu-1 rtcb-1 rtfo-1 rund-1 ruvb-1 ruvb-2 sacm-1L saeg-2 sam-4
sams-3 san-1 saps-1 sar-1 sars-1 sars-2 sart-3 sas-4 sas-5 sas-6 sas-7 sax-1 sax-2 sax-7 sbt-1 scav-3 scc-1 scc-2 scc-3 scd-1 scl-2 scm-1 sco-1 scpl-1 scpl-3
scpl-4 scyl-1 sdc-1 sdc-2 sdc-3 sdha-1 sdha-2 sdhb-1 sdhd-1 sds-22 sdz-1 sdz-33 sdz-35 sec-12 sec-15 sec-16A.1 sec-16A.2 sec-22 sec-23 sec-24.1 sec-3 sec-31 sec-5 sec-61.A sec-61.B
sec-61.G seip-1 sek-3 sel-1 sel-10 sel-12 sel-2 sel-5 sel-9 selt-1.1 sem-5 sep-1 serp-1.1 serp-1.2 set-10 set-16 set-17 set-2 set-21 set-26 set-3 set-31 set-32 set-4 set-5
set-6 set-9 sft-4 sftb-1 sftb-2 sftd-3 sfxn-1.2 sfxn-5 sgn-1 sgt-1 shc-1 shk-1 simr-1 sin-3 sip-1 sir-2.2 ska-1 ska-3 skih-2 skn-1 skpt-1 skr-1 skr-16 slc-25A32 slc-25A37
slc-25A42 slc-25A46 slc-30A5 slc-30A9 slc-36.3 slc-36.4 slc-46A sld-2 slrp-1 sly-1 sma-10 sma-2 sma-3 sma-9 smc-3 smc-4 smc-5 smc-6 smcl-1 smcr-8 smg-1 smg-2 smg-5 smg-8 smgl-1
smgl-2 smi-1 smk-1 smn-1 smo-1 smp-2 smr-1 sms-2 sms-3 smu-1 smu-2 sna-1 sna-2 snap-1 snb-1 snf-1 snf-10 snf-11 snf-6 snfc-5 snn-1 snpc-1.1 snpc-3.4 snpc-4 snpn-1
snr-1 snr-2 snr-3 snr-4 snr-5 snr-6 snr-7 snrp-40.1 snt-2 snt-4 snt-5 snu-23 snu-66 snx-1 snx-13 snx-3 snx-6 soc-2 sod-1 sod-2 sod-4 sol sop-2 sop-3 sor-3
sorf-1 sox-2 spas-1 spat-1 spat-2 spat-3 spc-1 spcs-1 spcs-2 spd-1 spd-2 spd-5 spdl-1 spds-1 spe-17 spe-39 spe-46 spe-48 spe-6 spe-9 spg-7 sphk-1 spk-1 spl-2 spn-4
spo-11 spp-10 spp-14 spp-3 spp-5 spp-8 spr-1 spr-2 spr-3 spr-4 spt-16 spt-5 sptf-1 sptl-3 sqd-1 sql-1 sqrd-1 sqv-1 sqv-3 sqv-4 sqv-6 srbc-5 srbc-58 srd-35 srd-4
srd-44 sre-23 srf-3 srh-16 srh-17 srh-170 srh-2 srh-269 srh-89 sri-19 sri-38 sri-39 sri-5 srlf-36 srm-3 srp-7 SRP54 srpa-68 srpa-72 srr-10 sru-48 srv-15 srw-71 srz-11 srz-37
srz-62 srz-82 srz-97 ssb-1 ssl-1 ssup-72 sta sta-1 sta-2 stam-1 stau-1 stc-1 sti-1 stip-1 stl-1 stn-1 sto-4 str-12 str-176 str-253 strl-1 strm-1 stt-3 suca-1 sucg-1
sucl-1 sucl-2 suco-1 suds-3 suf-1 sul-1 sulp-8 sumv-1 suox-1 sup-1 sup-17 sup-26 sup-35 sup-36 sup-46 sup-9 supr-1 sur-2 sut-1 sut-2 svh-2 swan-1 swd-2.2 swp-1 sws-1
swsn-1 swsn-2.2 swsn-3 swsn-4 swsn-6 swsn-9 swt-1 swt-4 syf-1 syf-2 sym-3 sym-4 symk-1 syp-1 syp-2 syp-3 syp-4 syp-5 sys-1 syx-5 szy-20 taap-1 tac-1 tads-1 taf-10
taf-11.1 taf-11.3 taf-12 taf-3 taf-4 taf-6.2 taf-7.2 taf-8 tag-10 tag-115 tag-123 tag-124 tag-131 tag-151 tag-243 tag-266 tag-267 tag-280 tag-281 tag-294 tag-30 tag-322 tag-325 tag-335 tag-340
tag-342 tag-353 tag-51 tag-52 tag-65 tag-72 tag-77 tag-96 tank-1 tap-1 tars-1 tasp-1 tat-1 tatn-1 tax-6 tba-2 tbb-1 tbc-1 tbc-11 tbc-14 tbc-18 tbc-20 tbc-3 tbc-6 tbcb-1
tbcc-1 tbcd-1 tbck-1 tbg-1 tbx-2 tcab-1 tcer-1 tctn-1 tdo-2 tdp-1 teg-1 teg-4 ten-1 tent-5 tfg-1 tftc-1 tgn-38 thoc-2 thoc-3 thoc-5 thoc-7 tiar-1 tiar-2 tig-2 tim-1
timm-17B.1 timm-23 tin-13 tin-44 tin-9.1 tin-9.2 tipn-1 tir-1 tkt-1 tlf-1 tlp-1 tmbi-4 tmed-1 tmed-10 tmed-3 tmem-107 tmem-131 tns-1 toc-1 toca-1 toe-1 toe-2 tofu-1 tofu-5 tofu-6
tom-1 tomm-20 tomm-40 tomm-7 tomm-70 top-2 tos-1 tost-1 tpa-1 tpp-2 tra-4 tram-1 trap-1 trap-2 trap-3 trap-4 tre-1 tres-1 tric-1B.2 trm-1 trm-2A trpl-5 trpp-10 trpp-6 trpp-9
trr-1 trxr-1 try-3 try-5 tsfm-1 tsn-1 tsp-2 tsp-21 ttb-1 ttc-36 ttc-37 ttc-4 ttc-7 ttll-4 ttm-1 ttr-17 ttr-27 ttr-36 ttr-41 ttr-45 ttr-47 ttr-6 ttx-1 ttx-7 tub-2
tufm-1 tufm-2 tut-2 twf-2 twk-10 twk-13 twk-24 twk-25 twk-33 twk-43 twk-5 txbp-3 txdc-9 txt-13 txt-14 tyms-1 tyr-3 uaf-2 uba-1 uba-2 uba-5 ubc-12 ubc-18 ubc-19 ubc-21
ubc-22 ubc-25 ubc-3 ubc-6 ubc-7 ubc-9 ubh-2 ubh-4 ubl-5 ubq-1 ubq-2 ubql-1 ubr-4 ubr-5 ubxn-1 ubxn-2 ubxn-3 ubxn-4 ubxn-6 ucr-1 ucr-2.1 ucr-2.2 uev-1 ufbp-1 ufc-1
ufd-1 ufd-2 ufd-3 ufm-1 uggt-1 ugt-12 ugt-13 ugt-19 ugt-20 ugt-26 ugt-28 ugt-58 ugt-62 ugt-64 ugtp-1 ulp-2 umps-1 unc-1 unc-108 unc-11 unc-112 unc-115 unc-116 unc-119 unc-120
unc-130 unc-132 unc-14 unc-15 unc-16 unc-18 unc-23 unc-26 unc-30 unc-32 unc-33 unc-36 unc-37 unc-38 unc-40 unc-42 unc-44 unc-45 unc-50 unc-59 unc-60 unc-61 unc-62 unc-69 unc-73
unc-76 unc-80 unc-82 unc-85 unc-86 unc-87 unc-89 unc-94 unc-95 unc-98 ung-1 unk-1 upp-1 uri-1 urm-1 usip-1 uso-1 usp-14 usp-3 usp-33 usp-39 usp-46 usp-48 usp-5 utp-20
utx-1 uvs-1 vab-10 vab-19 vab-3 vab-7 vang-1 vars-1 vbh-1 vdac-1 vem-1 vgln-1 vha-1 vha-10 vha-12 vha-13 vha-14 vha-15 vha-16 vha-17 vha-19 vha-8 vha-9 vhp-1 vig-1
viln-1 vnut-1 vpat-1 vpr-1 vps-15 vps-2 vps-20 vps-24 vps-25 vps-26 vps-28 vps-32.1 vps-33.1 vps-33.2 vps-35 vps-36 vps-37 vps-39 vps-4 vps-45 vps-50 vps-51 vps-52 vps-60 vrp-1
vwa-8 W01C8.5 wago-4 wah-1 wapl-1 wdfy-3 wdr-20 wdr-23 wdr-46 wdr-48 wdr-5.1 wdr-5.2 wdr-5.3 wdr-60 wee-1.3 wht-3 wht-7 wip-1 wrb-1 wrm-1 wrt-3 wts-1 wve-1 wwp-1 xbx-3
xbx-6 xbx-9 xdh-1 xnd-1 xnp-1 xol-1 xpa-1 xpb-1 xpo-1 xpo-2 xpo-3 xrep-4 Y54G9A.7 Y73E7A.6 Y74C10AM.1 yars-2 yif-1 zen-4 zfp-1 zfp-2 zfp-3 zhit-1 zhit-3 zhp-3 zig-1
zig-7 zip-1 zip-12 zip-2 zip-3 zip-4 zip-9 zipt-1 zipt-11 zipt-2.4 zipt-7.2 zipt-9 znf-207 znf-598 znfx-1 zoo-1 ztf-13 ztf-17 ztf-18 ztf-23 ztf-27 ztf-3 ztf-7 ztf-9 zwl-1
zyg-1 zyg-11 zyg-8 zyg-9 zzz-1
